Gene list: CHiP EED-16625203
Species: Mus musculus
Database: Enrichr library ESCAPE
Study: PMID:16625203
Set type: gene sets from embryonic stem cell studies: binding targets, perturbation responses, interactions and screen hits
Resource: http://www.maayanlab.net/ESCAPE/

Genes (829):
2900005J15Rik, 4.93E+26, 4921515A04RIK, 4930447C04Rik, Grp, 5730596B20Rik, 6030405A18, 9030612E09Rik, 9430077A04Rik, 9930014A18Rik, A330008L17Rik, A830073O21Rik, AB041550, Abca5, Abcf2, Abhd3, Ccr9, Adamts2, Adamts5, Adamts1, Adamts8, Adcy8, Adcyap1r1, Adgra2, Adgrg2, Adh7,
Adm, Adra1a, Adra1d, Adra2b, Adrb1, Agbl2, AI314180, AI849156, AI851790, Ajm1, Akt1s1, Aldh1a2, Alx3, Alx4, Ankrd33b, Ar, Arg2, Arhgap20, Arhgap31, Asb13, Asb3, Ascl1, Astn2, Atf3, Atoh1,
Atoh8, Atp7b, Avpr1a, AW125753, AW539457, B3gat2, B4galnt2, Bach2, Barhl1, Barhl2, Barx1, Barx2, BC004853, BC014699, BC034054, BC038286, BC055811, BC061194, Bcan, Bcas2, Bcl11a, Bcl2l11, Bcl6b, Bhlha15, Bhlha9,
Bhlhe23, Bhlhe41, Bmp3, Bmp4, Bmp6, Bmp7, Bmp8a, Bmper, Boc, Brinp1, Bsx, Ca10, Ca11, Ca4, Ca7, Cacna1e, Cacng4, Calca, Caln1, Camk1d, Camkk1, Card10, Cav1, Cavin1, Cbln2,
Cbln4, Cbx4, Cbx8, Ccbe1, Cckbr, Ccnd2, Ccr10, Cd14, Cd200r3, Cd24a, Cd70, Cdc50b, Cdh11, Cdh13, Cdh2, Cdh22, Cdh4, Cdh8, Cdk14, Cdk5r2, Cdkn1c, Cdkn2a, Cdkn2c, Cdx2, Cebpa,
Celf4, Cgas, Ch25h, Chrd, Chst11, Chst15, Chst2, Chst7, Chst8, Cimap1b, Cited1, Cldn2, Cldn23, Cldn3, Clstn1, Cnih3, Cnksr2, Cnppd1, Cnr1, Cntfr, Cntnap1, Coch, Col12a1, Col15a1, Col19a1,
Col26a1, Col27a1, Col2a1, Col4a1, Col4a2, Colec12, Comp, Corin, Cpne7, Crabp1, Creb1, Creb5, Crhr1, Crnde, Cry1, Cryba2, Ctdspl, Ctif, Cxcl12, Cxcl16, Cxcl5, Cxcr4, Cxxc4, Cyp1b1, Cyp24a1,
Cyp26a1, Cyp27b1, D830013H23Rik, Daam2, Dach1, Dbx1, Dcdc2a, Dennd5b, Dgat2, Dio3, Dkk1, Dkk2, Dlk1, Dll1, Dll4, Dlx1, Dlx2, Dlx3, Dmbx1, Dmrt2, Dmrt3, Dmrta1, Dmrta2, Dnajb3, Dnajc22,
Dpf3, Dpp10, Duoxa2, Dusp7, E130018O15Rik, Ebf1, Ebf2, Ebf4, Eef1a2, Efhd1, Efna5, Efnb2, Egfr, Egr3, Egr4, Eif4g3, Elovl4, Emilin2, Emilin3, En1, En2, Enpp1, Entpd2, Eomes, Epas1,
Epb41l4b, Epha3, Epha5, Ephb1, Erlec1, Esrp2, Evx1, Evx2, Fam110c, Fam171b, Fam246a, Fam53b, Fam78a, Fbln7, Fbn1, Fbn2, Fbxl3, Fev, Fezf2, Ffar4, Fgf15, Fgf3, Fgf5, Fgf8, Fgf9,
Fgfr2, Fgfr3, Fhl2, Fli1, Flrt2, Flt1, Flt3, Flt4, Foxb2, Foxc1, Foxc2, Foxd1, Foxd4, Foxe1, Foxf1, Foxf2, Foxl2, Foxp2, Foxq1, Fras1, Frzb, Fstl4, Fzd1, Fzd2, Gab1,
Gabra1, Gabra5, Gad2, Gadd45g, Galnt17, Gata3, Gata4, Gata5, Gata6, Gatm, Gbx2, Gcgr, Gdf10, Gdf6, Gdf7, Gdnf, Gdpd5, Gfra1, Gfra2, Ghsr, Gjc1, Glt28d2, Gm5089, Gna14, Gnal,
Gnao1, Golim4, Gpat3, Gpc2, Gpr149, Gpr150, Gpr176, Gpr50, Gpr6, Gramd1b, Grhl2, Gria2, Grid1, Grid2ip, Grik1, Grik2, Grin2a, Grm7, Gsc, Gsc2, Gstm5, Gsx1, Gsx2, Gucy1b1, Gucy2e,
H2-Ab1, H2-Q1, H2-Q10, H2-Q7, H2-Q8, H2ac1, H2ac18, H2ac19, H2bc1, H2bc21, H3c13, H3c14, H3c15, H3c2, H3c3, H3c4, H3c6, H3c7, Hand1, Hapln4, Helt, Hes5, Hes7, Hey2, Hic1,
Hlx, Hmga2, Hmx1, Hoxa1, Hoxa10, Hoxa11, Hoxa13, Hoxa2, Hoxa3, Hoxa4, Hoxa5, Hoxa6, Hoxaas2, Hoxb1, Hoxb13, Hoxb2, Hoxb3, Hoxb4, Hoxb6, Hoxb7, Hoxb8, Hoxc10, Hoxc12, Hoxc4, Hoxc5,
Hoxc6, Hoxc9, Hoxd10, Hoxd11, Hoxd13, Hoxd9, Hpcal4, Hrh3, Hs3st1, Hs3st3b1, Hs6st3, Hsd17b1, Hsf4, Hspa1a, Hspa1b, Hspa1l, Htr1a, Htr1b, Htr6, Htr7, Ier5, Igf2, Igfbp5, Ihh, Il15ra,
Insl5, Insm1, Insm2, Irf2, Irf5, Irs4, Irx1, Irx2, Irx3, Irx3os, Irx5, Isl2, Jph1, Jun, Kazald1, Kcna1, Kcna2, Kcna3, Kcna6, Kcnc4, Kcnd2, Kcnf1, Kcnip4, Kcnj6, Kcnk12,
Kcnk13, Kcnma1, Kcnn2, Kcnq3, Kif1a, Kif26b, Kirrel3, Mafa, Krabd3, Lef1, LHFP, Lhx2, Lhx5, Lhx6, Lhx8, Limch1, Lmbrd1, Lmx1a, LOC385769, LOC386518, LOC432662, LOC432907, LOC433424, LOC434573, LOC436493,
LOC544988, Loxl1, Lpl, Lrat, Lratd2, Lrba, Lrfn5, Lrp8, Lrrc4, Lrrn1, Lrrtm1, Ltbp2, Lurap1l, Lypd1, Lyzl4, Mab21l1, Mab21l2, Mafb, Magoh, Magohb, Map3k5, Ebf3, Marveld3, Matn4, Mdga2,
Megf11, Meis1, Meox2, Metrnl, Mfsd2a, MGC30332, MGC62475, MGC68323, Mindy2, Mixl1, Mkx, Mmp9, Mnx1, Mrc2, MRG1, Msx1, Msx2, Myod1, Nags, Ndnf, Nebl, Nefh, Nefl, Nefm, Negr1,
Nell1, Neto1, Neurod2, Neurog1, Neurog2, Neurog3, Nfatc1, Nfic, Nfix, Nhlh2, Nkain3, Nkd1, Nkd2, Nkx2-2, Nkx2-3, Nkx2-4, Nkx2-5, Nkx2-9, Nkx6-1, Nmnat2, Nog, Myc, Nol4, Npas2, Npnt,
Nptx1, Nr2e1, Nr2f2, Nrn1, Nrp1, Nrp2, Nt5e, Ntf3, Ntm, Ntn1, Ntrk1, Ntrk2, Ntrk3, Nxn, Oaf, Ocln, Olig2, Olig3, Onecut1, Onecut2, Onecut3, Id3, Or52i2, Osmr, Osr1,
Osr2, Otp, Otx1, Ovol1, Ovol2, Oxt, P2ry1, P3h2, Pantr1, Paqr9, Parm1, Pax1, Pax2, Pax3, Pax6, Pax7, Pax8, Pax9, Pcdh1, Pcdh10, Pcdh18, Pcdh7, Pcdh8, Pcdha3, Pcdhb1,
Pcdhga10, Pcdhga11, Pcdhga12, Pcdhga3, Pcdhga8, Pcdhga9, Pcdhgb5, Pcdhgb6, Pcdhgb7, Pcdhgc3, Pcdhgc4, Pcdhgc5, Pcsk1, Pcsk9, Pde3a, Pdgfra, Pdx1, Penk, Pfdn4, Phlda2, Phldb1, Phox2b, Pianp, Pitx1, Pitx3,
Pkp1, Plk5, Pllp, Plxna4, Plxnc1, Podxl, Podxl2, Pou3f2, Pou3f3, Pou3f4, Pou4f2, Pou4f3, Ppfia2, Ppm1e, Ppm1l, Ppp1r14c, Prdm8, Prima1, Prkag2, Rax, Prodh, Prokr2, Prr5l, Prss12, Psenen,
Ptger3, Ptger4, Ptgis, Ptgr2, Pthlh, Ptpro, Ptprt, Ptpru, Ptx3, PUNC, Pxdc1, Pmp22, Rab20, Ramp2, Rasd1, Rasgrf1, Rasgrf2, Reln, Rem1, Rftn1, Rgl3, Rgs10, Rgs17, Rgs20, Rgs7bp,
Rnf150, Rnf220, Rnf227, Rrs1, Rspo1, Rtl5, Rtn4rl1, Rtn4rl2, Ryr2, Samd5, SCA1, Scarf2, Scube1, Sdk2, Sel1l3, Sema3d, Sema5b, Sema6a, Sema6d, Serpine2, Setd7, Sez6, Sez6l, Sfrp5, Sh3rf3,
Shc3, She, Shh, Shox2, Sidt1, Sim1, Six1, Six2, Six3, Six3os1, Six6, Skor1, Slc16a12, Slc16a2, Slc17a6, Slc22a4, Slc25a21, Slc30a3, Slc32a1, Slc47a1, Slc6a20a, Slc7a10, Slco2a1, Slit2, Slitrk3,
Slitrk4, Smarca2, Smarcd3, Smim11, Smu1, Snap91, Sncb, Snx33, Sobp, Socs5, Sowahb, Sowahd, Sox18, Sox21, Sox3, Sox7, Sox9, Spats2l, Sphk2, Spock3, Spon1, Spsb4, Srd5a2, Srms, Sstr1,
Sstr4, St6galnac5, St8sia2, St8sia3, St8sia4, St8sia5, Stag3, Stxbp6, Svep1, Syt6, Tacr1, Tacstd2, Tal1, Tbc1d17, Tbr1, Tbx15, Tbx18, Tbx2, Tbx20, Tbx4, Tbx5, Tcf21, Tdrd6, Tesc, Tfap2b,
Tfap2d, Tfap2e, Tgfb2, Tgfbr2, Thbd, Thpo, Thsd7b, Tiam2, Tigd5, Tlcd4, Tlx1, Tlx3, Tmbim7, Tmeff2, Tmem132e, Tmem163, Tmem229a, TMEM28, Tmprss11b, Tmprss2, Tnfrsf11a, Tnfrsf23, Tnxb, Tox, Tpm1,
Traf4, Traf5, Trhde, Tril, Trmt10a, Trp73, Trpc5, Tshz1, Tuft1, Twist2, U2af1l4, Ube2j1, Ucn, Unc5b, Unc5c, Unc5d, Uncx, Ush1g, Ust, Vax1, Vax2, Vgll2, Vipr1, Vstm2b, Vsx1,
Vsx2, Vwa2, Vwc2, Wnk4, Wnt1, Wnt16, Wnt2b, Wnt3, Wnt3a, Wnt5a, Wnt7a, Wnt9b, Wrap73, Wt1, Zar1, Zbtb46, Zc3hav1, Zc3hav1l, Zeb2, Zfp180, Zfp30, Zfp467, Zfp503, Zfpm1, Zfpm2,
Zic1, Zic4, Znrf4
